Organism: Danio rerio
Source: FishEnrichr library Phenotype GeneRIF
Set type: genes linked to the term through PubMed papers that mention both

Genes (12):
- wwtr1 (WW domain containing transcription regulator 1)
- shha (sonic hedgehog signaling molecule a)
- sox4a (SRY-box transcription factor 4a)
- yap1 (Yes1 associated transcriptional regulator)
- ihha (Indian hedgehog signaling molecule a)
- ihhb (Indian hedgehog signaling molecule b)
- sox11a (SRY-box transcription factor 11a)
- sfrp1a (secreted frizzled-related protein 1a)
- gdf6a (growth differentiation factor 6a)
- zic2a (zic family member 2 (odd-paired homolog, Drosophila), a)
- bcl6aa (BCL6 transcription repressor aa)
- sfrp5 (secreted frizzled-related protein 5)

Gene list: optic fissure
